# physiological umbilical hernia epidermis

Organism: Mus musculus
Source: Alliance of Genome Resources curated wild-type expression
Aspect: anatomical structure

Genes expressed here (10):
- Krt5 (keratin 5): (TS23, RNA in situ) PMID:21267068
- Zbtb7b (zinc finger and BTB domain containing 7B): (TS23, RNA in situ) PMID:21267068
- Gpx7 (glutathione peroxidase 7): (TS23, RNA in situ) PMID:21267068
- Col18a1 (collagen, type XVIII, alpha 1): (TS23, RNA in situ) PMID:21267068
- Lypd3 (Ly6/Plaur domain containing 3): (TS23, RNA in situ) PMID:21267068
- Kpna1 (karyopherin subunit alpha 1): (TS23, RNA in situ) PMID:21267068
- Rab3d (RAB3D, member RAS oncogene family): (TS23, RNA in situ) PMID:21267068
- Psmd12 (proteasome (prosome, macropain) 26S subunit, non-ATPase, 12): (TS23, RNA in situ) PMID:21267068
- Arl8b (ADP-ribosylation factor-like 8B): (TS23, RNA in situ) PMID:21267068
- Mapk13 (mitogen-activated protein kinase 13): (TS23, RNA in situ) PMID:21267068

Identifier: EMAPA:18406
Parent terms: is a epidermis; part of physiological umbilical hernia
